Organism: Homo sapiens
Source: Harmonizome dataset DGIdb Drug Targets 2026
Set type: drug
Association: protein-drug associations by data aggregation and curation
Measurement: association by data aggregation

Genes (47):
TAC1, CCND1, PRL, HSPA4, TGFB1, BCL2L1, GALK1, BCL2, CASP7, ARSA, PIN1, USP2, CASP1, ALOX15B, GAA, TP53, BLM, RGS4, THRB, MPHOSPH8, KAT2A, PPARD, AR, RECQL, MTOR,
APEX1, POLB, DRD1, CBX1, MAPK1, FEN1, USP1, YES1, POLI, SMAD3, HPGD, ESR1, ATXN2, POLK, KDM4E, ATAD5, BAZ2B, HSD17B10, MAPT, VDR, EHMT2, CYP3A4

Set: GOSSYPOL
A polyphenol that has formula C30H30O8. (Chemical Entities of Biological Interest Ontology, CHEBI_28584)
Link: https://dgidb.org/results?searchType=drug&searchTerms=GOSSYPOL
